microRNA set: type 1 diabetes mellitus
Species: Mus musculus
Database: miEAA, MNDR mature

microRNAs (7):
mmu-miR-200a-5p, mmu-miR-200b-3p, mmu-miR-200c-3p, mmu-miR-200c-5p, mmu-miR-26a-5p, mmu-miR-200b-5p, mmu-miR-200a-3p
